# ZNF605

Organism: Homo sapiens
Source: miEAA, NPInter mature

microRNAs (9):
- hsa-miR-130a-3p
- hsa-miR-23a-3p
- hsa-miR-23b-3p
- hsa-miR-23c
- hsa-miR-342-3p
- hsa-miR-375-3p
- hsa-miR-425-3p
- hsa-miR-431-5p
- hsa-miR-4782-5p
